Organism: Homo sapiens
Source: Gene Ontology annotations
Aspect: biological process
Evidence codes: IDA direct assay; IEA electronic annotation; IMP mutant phenotype; ISS sequence or structural similarity

Genes annotated directly (15):
- CACNA1G: involved in, IDA PMID:21084288; IEA
- CACNA1D: involved in, IDA PMID:1309651
- CACNB2: involved in, IDA PMID:1309651
- SLC8A1 (solute carrier family 8 member A1): involved in, IDA PMID:1374913; IDA PMID:19481548
- SLC24A2 (solute carrier family 24 member 2): involved in, IDA PMID:27093457
- SLC30A1 (solute carrier family 30 member 1): involved in, IEA
- GCK (glucokinase): involved in, IEA
- ATP2A1 (ATPase sarcoplasmic/endoplasmic reticulum Ca2+ transporting 1): involved in, IMP PMID:8040329
- MICU1: involved in, IDA PMID:20693986
- MCUR1: involved in, IMP PMID:23178883
- CACNA1H: involved in, IDA PMID:21084288
- TRPC4 (transient receptor potential cation channel subfamily C member 4): involved in, IDA PMID:19996314
- SLC24A5 (solute carrier family 24 member 5): involved in, IDA PMID:27093457; IEA
- TRPV4 (transient receptor potential cation channel subfamily V member 4): involved in, ISS; IEA
- CALHM2: involved in, ISS; IEA

Further genes annotated to more specific terms (19):
- ATP2B4 (ATPase plasma membrane Ca2+ transporting 4)
- CACNA1A
- CACNA1B
- CACNA1C
- CACNA1E
- CACNA1F
- CACNA1I
- CACNA1S
- CACNA2D1
- SLC24A1 (solute carrier family 24 member 1)
- SLC24A4 (solute carrier family 24 member 4)
- SLC8A3 (solute carrier family 8 member A3)
- TRPM1 (transient receptor potential cation channel subfamily M member 1)
- TRPM2 (transient receptor potential cation channel subfamily M member 2)
- TRPV1 (transient receptor potential cation channel subfamily V member 1)
- TRPV2 (transient receptor potential cation channel subfamily V member 2)
- TRPV3 (transient receptor potential cation channel subfamily V member 3)
- TRPV5 (transient receptor potential cation channel subfamily V member 5)
- TRPV6 (transient receptor potential cation channel subfamily V member 6)

GO term: calcium ion import
The directed movement of calcium ions into a cell or organelle.
Identifier: GO:0070509
Synonyms: calcium ion uptake
Parent terms: is a calcium ion transport
Child terms with annotated genes: calcium ion import across plasma membrane (24)
